REL (REL proto-oncogene, NF-kB subunit)
Homo sapiens, RegNetwork

Targets (408):
AAMDC ACAN ACTB ACTN3 ADAMTS4 ADAMTSL4 AGER AHCTF1 AJM1 ALG6 ANKRD1 AP4B1 AP5B1 APBB2 APPL1 AQP4-AS1 ARF3 ARL6IP1 ARL6IP5 ARSA ASIC4 ATF6B ATG16L2 AXL BCL2A1
BCL2L1 BCL2L14 BCL3 BCL6B BDNF BHLHE22 BICC1 BIRC3 BMF BRAF BTBD1 BTG2-DT CALM1 CAMTA1 CASKIN2 CBLL1 CCDC107 CCL2 CCL5 CCNE1 CD40LG CD74 CDH13 CDKN1A CHD4
CHST8 CNTNAP1 COL11A2 COL15A1 CREB1 CRP CSF2 CSF3 CSRP1 CUL3 CXCL1 CXCL11 CXCL2 CXCL3 CXCL5 CXCL6 CXCL8 CYP26B1 CYSRT1 DAZAP2 DCLK1 DDOST DDR1 DEDD DENND4A
DHDDS DKK2 DLG3 DLL1 DLX6-AS1 DMTN DPF1 DRAP1 DRC5 DYNLT4 EFTUD2 EGFR EHD1 EIF4G1 ELF1 ELF4 ELP5 EML2 ENO3 EPB41 EPHB2 EPS15 ESR1 ETNK2 EZH2
F3 FAM8A1 FBLN7 FBRS FBXO2 FCHSD1 FKBP9 FKBPL FOXE3 FOXK1 FOXK2 FOXO1 FXYD2 GNG4 GNL3 GOLGA7B GPM6A GPR31 GPR37L1 GRINA GRM8 GTF2B GTPBP1 HCST HES1
HHIP-AS1 HIVEP1 HIVEP2 HLA-DMB HNF1A HNRNPF HOTAIRM1 HOXD3 HOXD8 HPCAL4 HSD3B7 HSPA8 ICAM1 IER3 IFNG IFRD2 IGF1R IGF2 IGF2BP1 IKZF3 IKZF4 IL10 IL12B IL19 IL1B
IL1R1 IL2 IL2RA IL4I1 IL6 IMMP2L INAVA INIP INTS6 IRF4 IRF5 IRF6 IRS1 JAK1 JARID2 JUN KANSL1L KCNB2 KCNN1 KCNT2 KIAA0040 KLHL42 KLK3 KMT2A KREMEN2
KRT83 KRTAP13-1 KY LAD1 LBP LBX1-AS1 LHX4-AS1 LIME1 LINC-PINT LINC00606 LINC00938 LINC01686 LOC100287010 LOC100507547 LOC606724 LOC646626 LPAR5 LPO LPXN LRRC4B LST1 MAD2L2 MAGI1 MAML2 MAP2K3
MAP3K8 MAPK8 MARK1 MARS2 MCAM METTL14 MIEN1 MIR100 MIR125B1 MIR154 MIR17 MIR17HG MIR18A MIR195 MIR19A MIR19B1 MIR20A MIR218-2 MIR330 MIR3682 MIR377 MIR4734 MIR4785 MIR496 MIR497
MIR497HG MIR5004 MIR541 MIR601 MOGS MPC1L MPPED1 MRGPRF MSC-AS1 MSN MYL1 N4BP3 NDC1 NEK6 NEO1 NFAT5 NFATC1 NFKB1 NFKB2 NFKBIA NFKBIB NFKBID NFKBIE NFKBIZ NKRF
NLK NMBR NMD3 NOD2 NOL4 NOTCH1 NREP NTN1 NUDT3 NUP153 NUP62 NXPH1 NXPH4 OARD1 OR10A3 OR10A6 OR13D1 OR2A25 OR2A7 ORAI1 OST4 PAX8-AS1 PCDH12 PDE10A PDE4D
PGLYRP2 PHLDA1 PHLDB2 PIGN PIK3CD-AS1 PIK3R5 PIM1 PLAC1 PLCL2 POLR2H PPARA PPM1B PPP2R5C PPP4C PRKAG2-AS1 PRKG1-AS1 PRODH2 PRR12 PRR7-AS1 PRRT1 PRSS8 PSMA6 PTGS2 PTMA RAP2C
RAPH1 RARA RARG RBMS1 RC3H2 REL REL-DT RELA RELB RGS16 RHBDL2 RHBDL3 RHOD RIMS3 RIPK2 RMI2 RNF167 RNPC3 SBF2-AS1 SCAF1 SDC4 SEC16B SELE SEMA4C SENP1
SEPTIN11 SEPTIN8 SH3D19 SH3GLB1 SHC1 SIN3A SIX4 SLAMF8 SLC12A2-DT SLC1A2 SLC1A5 SLC25A27 SLC2A4RG SLC2A6 SLC34A2 SLC35A2 SLC38A1 SLC6A14 SLC7A10 SMAD3 SMARCD1 SMS SNCG SNORD19 SNX20
SOD2 SOX5 SP1 SPATA32 SPATS2 SPIB SPRED2 SPSB4 SREBF2 STAT6 STAU1 STRBP STX10 STX11 SUMO2 SYNPO SYS1 SYS1-DBNDD2 TANGO6 TBP TBX15 TCEA2 TCF7L2 TESPA1 TGFBR3L
THUMPD3-AS1 TLX1 TMBIM6 TMEM100 TMEM176B TMEM74B TNFAIP3 TNFRSF11A TNFRSF1B TNFSF10 TNFSF15 TNIP1 TNIP2 TOR3A TOX2 TP53 TUBGCP4 TUT1 UBA52 UBE2H UBE4B UCK2 VANGL2 VCAN VNN3P
WAC WNT5A WWTR1 XPO7 ZBTB10 ZDHHC19 ZFHX4-AS1 ZNF428
